Transcription factor: GRHL3 (grainyhead like transcription factor 3)
Species: Homo sapiens
Database: ChEA3 tissue library, liver
Content: genes co-expressed with the factor in samples of this tissue

Co-expressed genes (300):
CYP2S1, SERPINB5, GPI, SPINT2, AGR3, SULT2B1, FXYD3, NEFL, CKMT1B, CKMT1A, TMPRSS4, FUT2, PTPRR, MALL, TFF3, ALDOAP1, SLC9A2, ERN2, GDPD3, ANKRD22, POF1B, CBLC, SLC17A7, KRT19, TSEN34,
TMEM54, CLDN4, AOC1, LGALS4, FDFT1, UNC93B2, CLDN7, CTB-102L5.4, SLC6A14, GPA33, LGALS3BP, UNC93B5, S100A6, CALML4, LEMD1, UQCRFS1, TNFRSF6B, RP1-232L24.4, HPCA, GLB1L2, GPX2, TNFRSF11A, PRR15L, UQCRFS1P1, LGALS3,
AP1S3, KRT8P13, GMDS, KRT8P50, MMP28, SLC25A5P1, KRT8P20, ANXA2P2, ACTBP9, PPARG, SLC44A4, TMBIM1, ABHD11, SELENOW, MANSC1, ZNF488, RP11-169K16.8, REEP4, PHLDA2, ANXA3, PSMC4, CHMP4C, PHGR1, CT83, UBE2SP2,
KRT8P18, TJP3, AP1M2, MARCKSL1, PRSS8, KRT8P38, HSPA8P8, ALDOA, SYNGR2, FABP5, SLC75A1, TSPAN8, AGR2, UNC93B1, RP11-364L4.1, MSLN, KRT8P9, EPS8L3, CLIC1, SACK1E, TFF1, GAPDHP25, SRI, RAB25, MISP,
GJB5, KRT8P31, SDR16C5, C1orf210, KRT8P37, UPK3B, ZNF321P, DEGS2, RAB6D, ELOVL1, JPT1, RHPN2, PAFAH1B3, TUBAL3, KRT8P5, PRXL2B, MST1R, KRT8P49, GPR35, NICOL1, KDF1, AQP12A, RP11-81M19.3, RNPEP, SMIM22,
SMAGP, BCL2L15, TSPAN15, TPI1, ATP5MC3, KRT8P43, ABITRAM, KRT8P14, KRT18P68, RP11-447H19.1, RP11-259P6.3, KRT8P42, KRT8P3, SLC61A1, CIB1, EPN3, PDCD2L, KRT8P7, MCU, MYL12B, BIK, KRT8P35, PDCD6, KRT8P19, TECR,
KRT18P17, KRT8P45, PPP1R1B, AQP12B, DNAAF3, TSPAN3, PI3, CDC20P1, SLC35A1, POLR2H, VDAC2, HOXC12, FABP5P7, S100A10, C14orf39, TMEM147, TSPO, RHBDL2, GDE1, ELL3, SUPT4H1, KRT8P21, SLCO4A1, PPP1R14D, TSPAN1,
RP11-193H5.2, S100A11, KRT8P33, KRT8P40, VILL, SIRT7, KRT8P32, UQCRHL, PRKCG, KRT19P1, GDPD2, TPMTP1, RNF223, KRT18P38, RASSF7, ACTG1P19, KCNN4, POTEF, ETHE1, ZNF524, PREP, KRT18P8, IL20RA, ABHD17C, CD58,
KRT18P22, TNFSF15, SMIM31, KRT8P10, KRT8P17, MSL3B, RPUSD1, KRT18P45, ZNG1B, INAVA, ANXA2P3, KRT18P49, GTF2A2, ACTBP11, ACTBP2, NOSIP, HSPD1P6, CDC42EP2, TECRP1, CREG2, FA2H, RPL23AP49, PHPT1, CTD-2518G19.1, KRT18P12,
RP11-234B24.6, MKRN2OS, PLPP2, ANXA2, HSPA8P5, LA16C-3G11.7, BSPRY, KRT8P23, C19orf33, PPIAP11, PUDP, KRT8, RP11-678D18.1, MED18, RSPH1, KRT8P1, CTC-512J14.7, RP11-520P18.1, PDCD5P2, RP11-57C13.5, GPR12, GAPDHP1, SLC52A3, PPA2, EIF3I,
NANS, SFR1, EIF4A1P10, KRT8P22, KRT18P51, COXFA4L2, B9D2, GSKIP, RPS27L, CIMIP2A, DTX2, MTX2, RPS2P46, NUDT19, PRELID1P1, KRT8P8, PKP3, KRT8P30, GDF9, COX6B1, KRT18P14, SLC25A1, COX6B2, IGFL2, KRT8P12,
RP4-595K12.1, KRT8P44, C9orf85, PPIAP13, POLR3K, LGMNP1, SLC16A5, ARPC1A, EXOSC3P1, BANF1P3, SGPP2, ACTG1P1, PSMD8, RP11-452G18.2, RP11-566K19.12, AACS, RPL18, MTFMT, BAX, ADAP1, KRT18, TFF2, SMPD2, CTD-2132N18.3, GCNT3
